GO term: monocarboxylate:sodium symporter activity
Species: Macaca mulatta
Database: Gene Ontology annotations
Description: Enables the transfer of a solute or solutes from one side of a membrane to the other according to the reaction: monocarboxylate(out) + Na+(out) = monocarboxylate(in) + Na+(in).
Identifier: GO:0140161
Parent terms: is a organic acid:sodium symporter activity; is a monocarboxylic acid transmembrane transporter activity
Child terms with annotated genes: creatine:sodium symporter activity (1); pantothenate:sodium symporter activity (1)
Aspect: molecular function
Evidence codes: IEA electronic annotation

Genes annotated directly (1):
- SLC5A8 (solute carrier family 5 member 8): enables, IEA

Further genes annotated to more specific terms (2):
- SLC5A6 (solute carrier family 5 member 6)
- SLC6A8 (solute carrier family 6 member 8)
